SKIL (SKI like proto-oncogene)
Homo sapiens, ChEA3 tissue library, circulatory

Content: genes co-expressed with the factor in samples of this tissue

Co-expressed genes (300):
PAPOLG ZNF765 SPOPL KRABD5 ZNF440 FOXP1 MORC3 RO60 SIKE1 NAPG KLHL33 RC3H1 SLC35A3 DCP2 N4BP2 ETNK1 GPALPP1 PDS5B C4orf36 ZNF611 CTDSPL2 FAM227A CYP4F8 KIN ZFYVE16
CNOT6L DCUN1D1 KATNBL1 FMR1 POLK UBE2W THAP5 CEP57L1 MATR3 DNAJB14 XIAP ZNF555 TRIM13 PUS10 HLA-DQA1 HAPSTR1 LIN7C C5AR2 ALG10B ARL5B ZNF383 LRRC57 ZNF780A ZBTB10 ZNF713
RPS6KA5 LCOR ASB3 SUZ12P1 ZDHHC21 YIPF4 MPHOSPH9 ATAD2B ATRX CENPC PLEKHA1 ZKSCAN3 MRPL42 GRAMD4P3 TMEM170A MMS22L ZNF264 ARL5A CSMD3 ZFP82 ZNF813 NANOG ZNF382 ZNF8 PUS7L
ZNF451 USP8 ZNF254 MBTD1 FBXL20 CACUL1 SFT2D2 ZNF791 ALG11 REST SCAI PGGT1B RNF168 ZNF566 NEDD9 TOR1AIP2 DLEU1 THUMPD1 MOB1A SMAD4 SAG ZNF546 AGO3 ZNF506 ODF2L
TULP4 CHD1 LYRM7 ZNF486 AC010240.2 ZNF43 ZNF28 E2F5 IL15 FOXN2 HYCC2 POC1B ZNF587 PPP1CB DNAL1 PTBP2 ZNF101 CFAP54 SOS2 CD38 AC156455.2 TYW5 DCAF16 ARIH1 CLEC7A
SCLT1 REPS2 ZNF570 FAM221A ZNF665 ZNF652 AEBP2 CCDC88A RP11-330C7.3 PFN1P2 ZNF626 ZNF557 ERCC4 ZFP14 PHIP LRIG2 PIAS2 ZNF224 ZNF562 ZNF431 ABRAXAS1 ZNF708 INO80D KIF6 CNOT2
CDKL5 LCORL ZNF674 HOOK3 CREB1 OMG RP11-191A15.4 SRGAP3 TTC39B SGK3 HACE1 ZNF527 ADGRF1 GPATCH2L MOB1B CYSLTR1 ARID2 AP4S1 BRWD1 RBM12B MED13 ATXN3 PGAP1 MED17 COX18
ZNF766 GLIPR1L2 MGAT4C STXBP4 RP11-307A17.2 NAIP SCIN ADGRE2 GPR85 TBL1XR1 XRN1 ERBIN INTS6 ZNF667 ZNF347 ZNF568 SSTR2 ZNF234 SLC35E3 ZNF644 NPAT CNTLN FTO SLC25A37 PDZD8
TRIM33 ZNF556 TCEANC2 ZNF493 CTCFL FSD1L DICER1 PHF20L1 ANKRD36BP2 S100PBP ZNF850 TRIM38 ZMYM2 ZNF100 CATSPER2 HTN3 GAPVD1 MCF2L2 SLC14A2 CHRNA7 TVP23A CCP110 ZNF891 ZNF660 RP11-455G16.1
WFDC1 EYS ZNF675 SANBR KIR3DX1 ZNF70 ZNF26 KCNA7 TASOR ZNF714 TNRC6B RGR MTO1 DMAC2L SMAD2 CTD-2245F17.3 PPIP5K2 ADCY2 SPN SAR1B FGFR1OP2 PURB RAD54L2 MINDY2 EXOSC6
TBC1D32 VCPIP1 SCAF11 KLRD1 UBXN7 SREK1 C12orf76 GDPGP1 MORC4 BDP1 GOLM2 RNF152 ZNF788P SPIB HELB EPM2AIP1 HECTD2 NWD1 ICE2 METTL8 TBC1D12 MGAT4A IDO2 IGLC2 ZNF793
ZNF426 NPFFR1 VMP1 UBTFL7 RP11-474L11.5 CCDC66 IGHGP BAZ2B PARP15 ZNF430 NHLRC3 MAPK8 ELK4 SCAND2P ZNF124 PTAR1 RP11-386I23.1 PALS2 USF3 ZBTB25 ZNF969P POU2F1 RORA TAOK1 REL
